Organism: Arabidopsis thaliana
Source: Gene Ontology annotations
Aspect: biological process
Evidence codes: IMP mutant phenotype

Genes annotated directly (1):
- ABCA9 (ABC2 homolog 11): acts upstream of or within, IMP PMID:23269834

GO term: triglyceride transport
The directed movement of triglyceride into, out of or within a cell, or between cells, by means of some agent such as a transporter or pore. Triglycerides are important components of plant oils, animal fats and animal plasma lipoproteins.
Identifier: GO:0034197
Synonyms: triacylglycerol transport
Parent terms: is a acylglycerol transport
